Organism: Homo sapiens
Source: Enrichr library huMAP
Set type: proteins that physically interact with the named protein or belong to its complex
Resource: http://proteincomplexes.org/

Genes (60):
- RPL32 (ribosomal protein L32)
- RPL24 (ribosomal protein L24)
- RPL11 (ribosomal protein L11)
- RPL21 (ribosomal protein L21)
- RPL6 (ribosomal protein L6)
- RPL36 (ribosomal protein L36)
- RPS8 (ribosomal protein S8)
- RPL14 (ribosomal protein L14)
- RPL4 (ribosomal protein L4)
- RPS27 (ribosomal protein S27)
- RPS25 (ribosomal protein S25)
- RACK1 (receptor for activated C kinase 1)
- RPL31 (ribosomal protein L31)
- EIF1AX (eukaryotic translation initiation factor 1A X-linked)
- RPL37A (ribosomal protein L37a)
- RPS14 (ribosomal protein S14)
- RPL35A (ribosomal protein L35a)
- RPS23 (ribosomal protein S23)
- MPG (N-methylpurine DNA glycosylase)
- NSUN2 (NOP2/Sun RNA methyltransferase 2)
- RPS11 (ribosomal protein S11)
- RPL27 (ribosomal protein L27)
- RPS3A (ribosomal protein S3A)
- ZNF622 (zinc finger protein 622)
- RPS5 (ribosomal protein S5)
- RPL13A (ribosomal protein L13a)
- RPS18 (ribosomal protein S18)
- RPS15A (ribosomal protein S15a)
- RPL10 (ribosomal protein L10)
- RPL3 (ribosomal protein L3)
- RPS12 (ribosomal protein S12)
- RPL8 (ribosomal protein L8)
- RPLP0 (ribosomal protein lateral stalk subunit P0)
- RPS3 (ribosomal protein S3)
- RPSA (ribosomal protein SA)
- RPL22 (ribosomal protein L22)
- RPL23 (ribosomal protein L23)
- RPS4X (ribosomal protein S4 X-linked)
- G3BP1 (G3BP stress granule assembly factor 1)
- TRMT112 (tRNA methyltransferase activator subunit 11-2)
- RPS15 (ribosomal protein S15)
- RPS13 (ribosomal protein S13)
- RPS26 (ribosomal protein S26)
- RPL7 (ribosomal protein L7)
- RPL13 (ribosomal protein L13)
- RPL10A (ribosomal protein L10a)
- RPS6 (ribosomal protein S6)
- RPS9 (ribosomal protein S9)
- IGF2BP3 (insulin like growth factor 2 mRNA binding protein 3)
- RPL27A (ribosomal protein L27a)
- EIF2S1 (eukaryotic translation initiation factor 2 subunit alpha)
- RPL18A (ribosomal protein L18a)
- RPL35 (ribosomal protein L35)
- RPS16 (ribosomal protein S16)
- RPL15 (ribosomal protein L15)
- RPL7A (ribosomal protein L7a)
- RPL23A (ribosomal protein L23a)
- RPL9 (ribosomal protein L9)
- RPL30 (ribosomal protein L30)
- RPL12 (ribosomal protein L12)

Gene set: PA2G4
